Organism: Danio rerio
Source: Gene Ontology annotations
Aspect: biological process
Evidence codes: ISS sequence or structural similarity

Genes annotated directly (1):
- zdhhc9 (zDHHC palmitoyltransferase 9): involved in, ISS

GO term: positive regulation of pyroptotic inflammatory response
Any process that increases the frequency, rate or extent of a pyroptotic inflammatory response.
Identifier: GO:0140639
Parent terms: is a positive regulation of inflammatory response
Regulates: positively regulates pyroptotic inflammatory response
